TAFAZZIN (Homo sapiens): relations recorded in MSigDB transcription factor motif sets

TAFAZZIN has its expression controlled by CBFA2T2; CBFA2T3; ESRRA; FOXF2; FOXL1; FOXO1; FOXO4; HMGA1; LEF1; MYOD1; PAX4; POU3F2; REL; RELA; REPIN1; SRF; TCF3; TFAP4; YY1; ZIC1; ZIC3.